# ELL2 (elongation factor for RNA polymerase II 2) (part 4 of 5)

Organism: Homo sapiens
Source: GTRD 20.06
Method: at least one ChIP-seq meta-cluster of the factor in the promoter, -1000 to +100 bp from the transcription start site

Bound genes, continued:
MOB3A, MOB4, MOCS1, MOCS2, MOCS2-DT, MOCS3, MOGS, MOK, MON1B, MON2, MORC2, MORC4, MORF4L1, MORF4L2, MORN1, MORN3, MORN4, MORN5, MOSPD1, MOSPD3, MOV10L1, MPC1, MPC2, MPDU1, MPDU1-AS1,
MPHOSPH10, MPHOSPH6, MPHOSPH8, MPHOSPH9, MPI, MPLKIP, MPND, MPP1, MPP2, MPP3, MPRIP, MPST, MPV17, MPV17L2, MPZ, MPZL1, MPZL2, MRAS, MRE11, MREG, MRFAP1, MRFAP1L1, MRFAP1L2, MRGBP, MRGPRG-AS1,
MRM1, MRM3, MRNIP, MRNIP-DT, MRO, MROH1, MROH6, MROH8, MRPL1, MRPL10, MRPL11, MRPL12, MRPL13, MRPL15, MRPL16, MRPL17, MRPL18, MRPL19, MRPL2, MRPL20, MRPL20-AS1, MRPL21, MRPL22, MRPL24, MRPL27,
MRPL28, MRPL3, MRPL30, MRPL32, MRPL33, MRPL34, MRPL35, MRPL36, MRPL37, MRPL38, MRPL39, MRPL4, MRPL40, MRPL42, MRPL44, MRPL45, MRPL46, MRPL47, MRPL48, MRPL49, MRPL51, MRPL52, MRPL53, MRPL54, MRPL55,
MRPL57, MRPL58, MRPL9, MRPS10, MRPS11, MRPS12, MRPS14, MRPS15, MRPS16, MRPS17, MRPS18A, MRPS18B, MRPS18C, MRPS2, MRPS21, MRPS22, MRPS23, MRPS24, MRPS25, MRPS27, MRPS28, MRPS30, MRPS30-DT, MRPS31, MRPS31P5,
MRPS33, MRPS34, MRPS35, MRPS5, MRPS6, MRPS7, MRRF, MRTFA, MRTFB, MRTO4, MSANTD2, MSANTD2-AS1, MSANTD4, MSC, MSC-AS1, MSH2, MSH3, MSH6, MSI1, MSL1, MSL2, MSMO1, MSMP, MSN, MSRA,
MSRB1, MSRB3, MST1, MSTO1, MT-ATP6, MT-CO2, MT-CO3, MT-CYB, MT-ND1, MT-ND2, MT-ND3, MT-ND4, MT-ND4L, MT-ND5, MT-ND6, MT-RNR1, MT-RNR2, MT-TA, MT-TC, MT-TD, MT-TE, MT-TF, MT-TG, MT-TH, MT-TI,
MT-TL1, MT-TL2, MT-TM, MT-TN, MT-TP, MT-TQ, MT-TR, MT-TS2, MT-TT, MT-TV, MT-TY, MT1E, MT1G, MT1X, MT2A, MTA1, MTA1-DT, MTA3, MTAP, MTARC1, MTARC2, MTBP, MTCH1, MTCH2, MTCL1,
MTCO3P12, MTDH, MTERF1, MTERF3, MTERF4, MTF1, MTF2, MTFMT, MTFP1, MTFR1L, MTFR2, MTG1, MTG2, MTHFD1, MTHFD1L, MTHFD2, MTHFR, MTHFS, MTHFSD, MTIF2, MTIF3, MTLN, MTM1, MTMR1, MTMR10,
MTMR12, MTMR14, MTMR2, MTMR4, MTMR9, MTND1P15, MTO1, MTOR, MTPAP, MTR, MTRES1, MTREX, MTRF1, MTRFR, MTRR, MTURN, MTUS1, MTUS1-DT, MTUS2, MTX1, MTX3, MUC1, MUL1, MUS81, MUTYH,
MVB12A, MVD, MVK, MXD1, MXD4, MXI1, MXRA7, MYADM, MYB, MYBBP1A, MYBPC2, MYC, MYCBP2, MYD88, MYDGF, MYEF2, MYG1, MYH10, MYH14, MYH9, MYH9-DT, MYL11, MYL12-AS1, MYL12A, MYL12B,
MYL3, MYL5, MYL6, MYL6B, MYL6B-AS1, MYLIP, MYNN, MYO10, MYO15B, MYO19, MYO1C, MYO1D, MYO1E, MYO3A, MYO5A, MYO5B, MYO5C, MYO6, MYO9A, MYO9B, MYOCD, MYOF, MYOT, MYPN, MYRF,
MYSM1, MYT1, MYT1L, MZF1, MZT1, MZT2A, MZT2B, N4BP1, N4BP2L2, N4BP3, NAA15, NAA16, NAA20, NAA25, NAA30, NAA35, NAA38, NAA50, NAA50P2, NAA60, NAAA, NAB1, NAB2, NABP1, NABP2,
NACA, NACAD, NACC1, NACC2, NADK2, NADSYN1, NAE1, NAGA, NAGK, NAGLU, NAGPA, NAGPA-AS1, NAIF1, NALT1, NAMPT, NAMPT-AS1, NANOS1, NANP, NANS, NAP1L1, NAP1L4, NAPA, NAPEPLD, NAPG, NAPRT,
NARF, NARF-AS2, NARS2, NASP, NAT10, NAT14, NAV2, NAXE, NBAS, NBEA, NBEAL1, NBEAL2, NBN, NBPF1, NBPF12, NBPF14, NBPF15, NCAM1, NCAM1-AS2, NCAM2, NCAPD2, NCAPD3, NCAPG, NCAPH, NCAPH2,
NCBP1, NCBP2, NCBP2AS2, NCBP3, NCDN, NCEH1, NCK1-DT, NCK2, NCKAP1, NCKAP5-AS2, NCKAP5L, NCKIPSD, NCLN, NCOA1, NCOA2, NCOA3, NCOA4, NCOA5, NCOA6, NCOA7, NCOR1, NCOR2, NCR3LG1, NCSTN, NDC1,
NDC80, NDE1, NDEL1, NDFIP2, NDFIP2-AS1, NDOR1, NDRG1, NDRG2, NDRG3, NDRG4, NDST1, NDST2, NDST3, NDUFA10, NDUFA11, NDUFA12, NDUFA13, NDUFA2, NDUFA3, NDUFA5, NDUFA6, NDUFA6-DT, NDUFA7, NDUFA8, NDUFA9,
NDUFAB1, NDUFAF1, NDUFAF2, NDUFAF3, NDUFAF4, NDUFAF5, NDUFAF6, NDUFAF7, NDUFAF8, NDUFB1, NDUFB10, NDUFB11, NDUFB2, NDUFB3, NDUFB5, NDUFB7, NDUFB8, NDUFB9, NDUFC1, NDUFC2, NDUFC2-KCTD14, NDUFS1, NDUFS2, NDUFS3, NDUFS4,
NDUFS5, NDUFS6, NDUFS7, NDUFV1, NDUFV1-DT, NDUFV2, NDUFV2-AS1, NDUFV3, NEAT1, NEBL, NECAB2, NECAB3, NECAP1, NECAP2, NECTIN1, NECTIN2, NECTIN3, NEDD1, NEDD4L, NEDD8, NEDD8-MDP1, NEFL, NEGR1, NEIL1, NEK10,
NEK11, NEK2, NEK2-DT, NEK4, NEK5, NEK6, NEK7, NEK8, NEK9, NELFA, NELFB, NELFCD, NELFE, NELL2, NEMF, NEMP1, NEMP2, NEMP2-DT, NEO1, NEPRO-AS1, NES, NET1, NETO2, NEU1, NEU3,
NEURL1B, NEURL2, NEURL4, NEUROD1, NEUROG2, NEUROG2-AS1, NEXN-AS1, NF1, NF2, NFASC, NFAT5, NFATC2IP, NFATC4, NFE2L1, NFE2L1-DT, NFE2L2, NFIA, NFIC, NFIL3, NFIX, NFKB2, NFKBIA, NFKBIB, NFKBID, NFKBIE,
NFKBIL1, NFKBIZ, NFRKB, NFS1, NFU1, NFX1, NFYB, NFYC, NGDN, NGEF, NGFR, NGLY1, NGRN, NHEJ1, NHERF2, NHLRC2, NHLRC3, NHP2, NHS, NHSL1, NHSL3, NIBAN2, NID1, NIF3L1, NIFK,
NIFK-AS1, NIN, NINJ1, NINJ2, NINL, NIP7, NIPA1, NIPAL2, NIPAL3, NIPAL4, NIPBL, NIPSNAP1, NIPSNAP2, NIPSNAP3B, NISCH, NIT1, NKAIN1, NKAIN4, NKAP, NKAPD1, NKAPP1, NKD1, NKD2, NKILA, NKIRAS1,
NKIRAS2, NKTR, NKX2-1, NKX2-5, NLE1, NLGN1, NLK, NLRP1, NLRX1, NMB, NME1, NME1-NME2, NME2, NME3, NME6, NME9, NMNAT1, NMRK1, NMT1, NNMT, NOB1, NOC2L, NOC3L, NOC4L, NOCT,
NOG, NOL10, NOL11, NOL12, NOL3, NOL4, NOL4L, NOL6, NOL7, NOL8, NOL9, NOLC1, NOM1, NONO, NOP10, NOP14, NOP16, NOP2, NOP53, NOP56, NOP58, NOP9, NOPCHAP1, NORAD, NOS3,
NOSIP, NOTCH1, NOTUM, NOVA1, NOVA1-DT, NOX4, NOX5, NOXA1, NOXO1, NPAS1, NPAS3, NPAT, NPC1, NPDC1, NPEPPS, NPFFR2, NPHP1, NPHP4, NPL, NPLOC4, NPM1, NPM3, NPPB, NPR3, NPRL2,
NPRL3, NPTN, NPTX1, NPW, NPY1R, NQO1, NQO1-DT, NQO2, NQO2-AS1, NR1D2, NR1H2, NR1H3, NR2C1, NR2C2, NR2C2AP, NR2F1-AS1, NR2F2, NR2F6, NR3C1, NR3C2, NR4A1, NR4A1AS, NR4A2, NR4A3, NRARP,
NRAS, NRAV, NRBF2, NRBP1, NRBP2, NRCAM, NRDC, NRDE2, NREP, NRF1, NRG2, NRIP1, NRN1, NRP2, NRSN2, NRSN2-AS1, NRTN, NRXN1, NRXN2, NSA2, NSD2, NSD3, NSFL1C, NSG2, NSL1,
NSMCE1, NSMCE2, NSMCE3, NSMF, NSRP1, NSUN2, NSUN3, NSUN4, NSUN5, NSUN6, NT5C, NT5C1A, NT5C2, NT5C3B, NT5DC2, NTAN1, NTAQ1, NTHL1, NTMT1, NTN1, NTNG2, NTRK2, NUAK2, NUB1, NUBP1,
NUBP2, NUBPL, NUCB1, NUCB2, NUCKS1, NUCLEOLIN, NUDC, NUDCD1, NUDCD2, NUDCD3, NUDT11, NUDT16, NUDT16-DT, NUDT16L1, NUDT17, NUDT19, NUDT22, NUDT3, NUDT4, NUDT5, NUDT6, NUDT7, NUDT8, NUDT9, NUF2,
NUFIP1, NUFIP2, NUMA1, NUP107, NUP133, NUP153, NUP155, NUP160, NUP188, NUP205, NUP214, NUP35, NUP37, NUP42, NUP43, NUP54, NUP58, NUP62, NUP62CL, NUP85, NUP88, NUP93, NUP93-DT, NUP98, NUSAP1,
NUTF2, NUTM1, NUTM2B-AS1, NVL, NXF1, NXN, NXPE3, NXPH1, NXPH3, NXPH4, NXT1, NXT2, NYAP1, OAF, OARD1, OAT, OAZ1, OAZ2, OAZ3, OBSCN-AS1, OBSL1, OCEL1, OCIAD1, ODAD1, ODAD3,
ODAD4, ODC1, ODF2, ODF2L, ODR4, OFD1, OGA, OGDHL, OGFOD1, OGFOD2, OGFOD3, OGFRL1, OGG1, OGT, OIP5, OIP5-AS1, OLFM1, OLFM2, OLFML2A, OLMALINC, OLR1, OMA1, OPA1, OPA3, OPALIN,
OPTN, OR52A4P, ORAI1, ORAI3, ORC1, ORC2, ORC3, ORC6, ORMDL1, ORMDL2, ORMDL3, OS9, OSBP2, OSBPL10, OSBPL11, OSBPL1A, OSBPL5, OSBPL7, OSBPL8, OSBPL9, OSCAR, OSCP1, OSER1, OSER1-DT, OSGEP,
OSGEPL1, OSGEPL1-AS1, OSGIN1, OSGIN2, OSMR, OSR2, OST4, OSTC, OSTF1, OSTM1, OTUB1, OTUB2, OTUD3, OTUD4, OTUD5, OTUD6B, OTUD6B-AS1, OTUD7B, OTULIN, OTULIN-DT, OTULINL, OVCA2, OVOL2, OVOS2P, OXA1L,
OXA1L-DT, OXCT1, OXLD1, OXNAD1, OXR1, OXSR1, OXTR, P2RX2, P2RX5, P2RX6, P2RY6, P3H1, P3H2, P3H2-AS1, P3H3, P3H4, P4HA1, P4HA2, P4HB, P4HTM, PAAF1, PABIR1, PABIR2, PABIR3, PABPC1,
PABPC1L, PABPC4, PABPC4L, PABPN1, PACRG, PACRGL, PACS1, PACS2, PACSIN2, PACSIN3, PADI1, PADI2, PAF1, PAFAH1B1, PAFAH1B2, PAFAH1B3, PAFAH2, PAG1, PAGR1, PAICS, PAIP1, PAIP2, PAK1, PAK1IP1, PAK4,
PAK5, PALB2, PALLD, PALM, PALM3, PALMD, PALS2, PAM, PAM16, PAN2, PAN3, PANK1, PANK1-AS1, PANK2, PANK3, PANK4, PANX1, PAPOLA, PAPOLG, PAPSS1, PAPSS2, PAQR3, PAQR4, PAQR5, PAQR5-DT,
PAQR8, PARAIL, PARD3B, PARD6A, PARD6B, PARG, PARGP1, PARK7, PARL, PARM1, PARN, PARP1, PARP10, PARP16, PARP2, PARP3, PARP6, PARP8, PARP9, PARPBP, PARS2, PASK, PATJ, PATL1, PATL1-DT,
PATL2, PATZ1, PAWR, PAX1, PAX5, PAX6, PAX8, PAX8-AS1, PAXBP1, PAXIP1, PAXIP1-DT, PBK, PBLD, PBRM1, PBX3, PBX4, PC, PCBD1, PCBD2, PCBP1, PCBP1-AS1, PCBP2, PCBP4, PCCA, PCCB,
PCDH1, PCDH15, PCDH19, PCDH7, PCDH8, PCDH9, PCDHAC1, PCED1A, PCF11, PCGF1, PCGF2, PCGF3, PCGF5, PCID2, PCIF1, PCK2, PCLAF, PCM1, PCMT1, PCMTD2, PCNA, PCNP, PCNT, PCNX1, PCNX3,
PCNX4, PCNX4-DT, PCOLCE, PCOLCE-AS1, PCOLCE2, PCSK1N, PCSK2, PCSK4, PCSK6, PCSK6-AS1, PCSK7, PCSK9, PCTP, PCYOX1, PCYT1A, PCYT2, PDAP1, PDCD10, PDCD11, PDCD2, PDCD2L, PDCD4, PDCD6, PDCD6IP, PDCD7,
PDCL, PDCL3, PDE1A, PDE2A, PDE2A-AS1, PDE3A, PDE4A, PDE4C, PDE4D, PDE4D-AS1, PDE5A, PDE6D, PDE7A, PDE7B, PDE8A, PDF, PDGFA, PDGFA-DT, PDGFRA, PDHA1, PDHB, PDHX, PDIA3, PDIA4, PDIA6,
PDIK1L, PDK1, PDLIM1, PDLIM2, PDLIM5, PDLIM7, PDP1, PDP2, PDPK1, PDPR2P, PDRG1, PDS5B, PDSS2, PDXDC1, PDXK, PDXP, PDXP-DT, PDZD4, PDZD7, PDZD9, PEA15, PEAK1, PECR, PEDS1, PEDS1-UBE2V1,
PEF1, PEG10, PELI1, PELP1, PELP1-DT, PEMT, PEPD, PER2, PER3, PES1, PET100, PET117, PEX1, PEX10, PEX11A, PEX11G, PEX12, PEX13, PEX14, PEX19, PEX3, PEX39, PEX5, PEX5L, PEX6,
PFAS, PFDN1, PFDN2, PFDN4, PFDN5, PFDN6, PFKFB2, PFKFB3, PFKFB3-AS1, PFKM, PFN1, PFN2, PFN4, PGAM1, PGAM5, PGAP2, PGAP3, PGAP4, PGBD1, PGBD2, PGBD4, PGCKA1, PGD, PGF, PGGT1B,
PGK1, PGLS, PGLS-DT, PGM2, PGM2L1, PGM3, PGM5, PGM5P2, PGP, PGPEP1, PGS1, PHACTR2, PHACTR4, PHAF1, PHAX, PHB1, PHB2, PHC1, PHC2, PHC3, PHETA1, PHF1, PHF10, PHF11, PHF12,
PHF13, PHF14, PHF19, PHF20L1, PHF21A, PHF24, PHF3, PHF5A, PHF6, PHF7, PHF8, PHIP, PHKA2, PHKB, PHKG1, PHLDA1, PHLDA2, PHLDB1, PHLDB2, PHOSPHO2, PHPT1, PHRF1, PHTF2, PHYH, PHYKPL,
PI4KA, PI4KB, PIAS1, PIAS3, PIAS4, PIBF1, PICALM, PICART1, PICK1, PIDD1, PIERCE1, PIERCE2, PIEZO1, PIGB, PIGBOS1, PIGC, PIGG, PIGH, PIGK, PIGL, PIGM, PIGN, PIGO, PIGO-AS1, PIGP,
PIGQ, PIGT, PIGU, PIGV, PIGW, PIGZ, PIH1D1, PIH1D2, PIK3AP1, PIK3C2A, PIK3CA, PIK3CA-DT, PIK3CB, PIK3IP1, PIK3R1, PIK3R2, PIK3R3, PIK3R4, PIKFYVE, PIM1, PIM2, PIM3, PIN1, PIN4, PINK1,
PIP4K2B, PIP4K2C, PIP4P1, PIP5K1A, PIP5K1B, PIP5K1C, PIP5KL1, PIPOX, PIR, PISD, PITHD1, PITPNA, PITPNA-AS1, PITPNB, PITPNC1, PITPNM1, PITRM1, PITX3, PJA2, PJVK, PKD1, PKD1L2, PKD2, PKD2L2, PKDCC,
PKIA, PKIG, PKM, PKMYT1, PKN1, PKN2, PKN3, PKNOX1, PKNOX2, PKNOX2-DT, PKP2, PKP4, PKP4-AS1, PLA2G12A, PLA2G15, PLA2G4C, PLA2G4E-AS1, PLA2G6, PLAA, PLAAT1, PLAAT3, PLAC8, PLAG1, PLAGL2, PLAU,
PLB1, PLBD2, PLCB3, PLCB4, PLCD1, PLCH1, PLCL1, PLCL2, PLD1, PLD2, PLD3, PLD6, PLEC, PLEK2, PLEKHA1, PLEKHA3, PLEKHA7, PLEKHA8, PLEKHA8P1, PLEKHB1, PLEKHF1, PLEKHG1, PLEKHG2, PLEKHG3, PLEKHG4,
PLEKHG4B, PLEKHG5, PLEKHH3, PLEKHJ1, PLEKHM3, PLGRKT, PLIN2, PLK2, PLK3, PLK4, PLLP, PLOD2, PLOD3, PLP2, PLPBP, PLPP3, PLPP6, PLPPR3, PLRG1, PLS1, PLS3, PLSCR1, PLTP, PLXDC1, PLXNA3,
PLXNB1, PLXNB2, PLXNB3, PMAIP1, PMEL, PMEPA1, PML, PMPCA, PMPCB, PMS1, PMS2CL, PMS2P3, PMS2P4, PNCK, PNISR, PNKD, PNKP, PNN, PNP, PNPLA3, PNPLA4, PNPLA6, PNPLA8, PNPO, PNPT1,
PNRC1, PNRC2, POC5, PODNL1, POFUT1, POFUT2, POFUT3, POFUT4, POGK, POGLUT1, POGLUT3, POGZ, POLA1, POLA2, POLB, POLD1, POLD2, POLD3, POLD4, POLDIP2, POLDIP3, POLE, POLE2, POLE3, POLG,
POLG-DT, POLH, POLI, POLK, POLL, POLM, POLQ, POLR1A, POLR1B, POLR1C, POLR1F, POLR1G, POLR1H, POLR1HASP, POLR2C, POLR2D, POLR2G, POLR2H, POLR2J, POLR2J3-UPK3BL2, POLR2J4, POLR2K, POLR2L, POLR2M, POLR3A,
POLR3B, POLR3C, POLR3D, POLR3E, POLR3F, POLR3G, POLR3H, POLR3K, POM121, POM121C, POM121L2, POMGNT2, POMT1, POMT2, PON2, PON3, POP1, POP4, POP5, POP7, POPDC1, POPDC1-AS1, POR, POU2F1, POU2F2,
POU2F3, POU3F2, PPA1, PPA2, PPAN, PPAN-P2RY11, PPARD, PPARG, PPARGC1B, PPAT, PPCDC, PPDPF, PPEF1, PPFIA1, PPFIA3, PPFIA4, PPFIBP1, PPFIBP2, PPHLN1, PPIA, PPIB, PPIC, PPIF, PPIG, PPIH,
PPIL2, PPIL3, PPIL4, PPIL6, PPIP5K2, PPL, PPM1B, PPM1E, PPM1F, PPM1K, PPM1K-DT, PPM1L, PPM1M, PPM1N, PPME1, PPP1CA, PPP1CB, PPP1CC, PPP1R10, PPP1R11, PPP1R12B, PPP1R12C, PPP1R13B, PPP1R13B-DT, PPP1R13L,
PPP1R14B, PPP1R15A, PPP1R15B, PPP1R16A, PPP1R2, PPP1R21, PPP1R26, PPP1R37, PPP1R3B, PPP1R3C, PPP1R3D, PPP1R3E, PPP1R3F, PPP1R3G, PPP1R42, PPP1R7, PPP1R8, PPP2CA, PPP2CB, PPP2R1A, PPP2R1B, PPP2R2A, PPP2R2C, PPP2R2D, PPP2R3A,
PPP2R3B, PPP2R3C, PPP2R5A, PPP2R5B, PPP2R5C, PPP2R5E, PPP3CB, PPP3CB-AS1, PPP4C, PPP4R2, PPP4R3A, PPP4R3B, PPP4R3B-DT, PPP5C, PPP5D1P, PPP6C, PPP6R1, PPP6R2, PPP6R3, PPRC1, PPT1, PPT2, PPT2-EGFL8, PPWD1, PQBP1,
PRADC1, PRAF2, PRAME, PRAME-AS, PRANCR, PRC1, PRCC, PRCP, PRDM1, PRDM11, PRDM15, PRDM16, PRDM16-DT, PRDM4, PRDM6-AS1, PRDM8, PRDX1, PRDX2, PRDX3, PRDX4, PRDX5, PREB, PRECSIT, PRELID1, PRELID2,
PRELID3A, PRELID3B, PREP, PREPL, PREX1, PRH1, PRH1-PRR4, PRICKLE1, PRICKLE2, PRICKLE2-DT, PRICKLE3, PRIM1, PRIM2, PRKAA1, PRKAA2, PRKAB1, PRKAB1-AS1, PRKAB2, PRKACA, PRKACB, PRKAG1, PRKAG2, PRKAR1A, PRKAR1B, PRKAR2B,
PRKCB, PRKCD, PRKCE, PRKCH, PRKCI, PRKCQ, PRKCQ-AS1, PRKCSH, PRKCZ, PRKCZ-DT, PRKD2, PRKD3, PRKD3-DT, PRKDC, PRKG1-AS1, PRKN, PRKRA, PRKRIP1, PRKX, PRLHR, PRMT1, PRMT2IP, PRMT3, PRMT5, PRMT5-DT,
PRMT6, PRMT7, PRMT9, PRNP, PROCA1, PRODHLP, PROK2, PRORP, PRORSD1P, PROS1, PROSER1, PROSER2, PROSER3, PRPF18, PRPF19, PRPF3, PRPF31, PRPF38A, PRPF38B, PRPF4, PRPF40A, PRPF40B, PRPF6, PRPF8, PRPH,
PRPS2, PRPSAP1, PRPSAP2, PRR11, PRR12, PRR13, PRR14, PRR3, PRR36, PRR4, PRR5, PRR5L, PRRC1, PRRC2B, PRRC2C, PRRG1, PRRG2, PRRT1, PRRT2, PRRT3-AS1, PRSS12, PRSS21, PRSS27, PRSS35, PRSS36,
PRSS41, PRSS56, PRTFDC1, PRUNE1, PRUNE2, PRXL2C, PSAP, PSAT1, PSCA, PSD, PSEN2, PSG4, PSIP1, PSKH1, PSMA1, PSMA2, PSMA2P3, PSMA3, PSMA3-AS1, PSMA4, PSMA6, PSMA7, PSMB1, PSMB3, PSMB4,
PSMB5, PSMB6, PSMB7, PSMB9, PSMC1, PSMC2, PSMC3, PSMC3IP, PSMC4, PSMC5, PSMC6, PSMD1, PSMD10, PSMD11, PSMD12, PSMD13, PSMD14, PSMD14-DT, PSMD2, PSMD3, PSMD7, PSMD7-DT, PSMD8, PSME1, PSME2,
PSME3, PSME3IP1, PSMF1, PSMG1, PSMG3, PSMG3-AS1, PSMG4, PSORS1C1, PSPH, PSRC1, PSTK, PTBP1, PTBP3, PTCD1, PTCD2, PTCD3, PTDSS1, PTDSS2, PTEN, PTENP1, PTENP1-AS, PTER, PTF1A, PTGER2, PTGER3,
PTGER4, PTGES2, PTGES2-DT, PTGES3, PTGR2, PTGR3, PTGS2, PTH1R, PTK2, PTK2B, PTK6, PTK7, PTMA, PTMS, PTOV1, PTOV1-AS1, PTP4A1, PTP4A2, PTPA, PTPN1, PTPN11, PTPN13, PTPN14, PTPN18, PTPN21,
PTPN23, PTPN23-DT, PTPN4, PTPN6, PTPRA, PTPRD, PTPRD-DT, PTPRG, PTPRG-AS1, PTPRK, PTPRN, PTPRN2, PTPRO, PTPRU, PTRH1, PTRH2, PTRHD1, PTTG1, PTTG1IP, PUF60, PUM1, PUM2, PUM3, PURA, PURB,
PURPL, PUS1, PUS10, PUS7L, PUSL1, PVALB, PVR, PVT1, PWP1, PWWP2A, PXDC1, PXK, PXMP2, PXMP4, PXN, PXN-AS1, PXT1, PXYLP1, PYCARD-AS1, PYCR1, PYCR2, PYCR3, PYGL, PYGO1, PYGO2,
PYM1, PYROXD1, PYROXD2, PYURF, QARS1, QKI, QNG1, QPCTL, QRICH1, QRSL1, QSER1, QSOX1, QSOX2, QTMAN, QTRT1, QTRT2, R3HCC1, R3HCC1L, R3HDM1, R3HDM2, R3HDM2-DT, RAB10, RAB11A, RAB11B, RAB11B-AS1,
RAB11FIP1, RAB11FIP2, RAB11FIP4, RAB11FIP5, RAB12, RAB13, RAB14, RAB15, RAB17, RAB17-DT, RAB18, RAB1A, RAB1B, RAB21, RAB22A, RAB23, RAB24, RAB26, RAB27A, RAB28, RAB2A, RAB2B, RAB30, RAB30-DT, RAB32,
RAB33B-AS1, RAB34, RAB36, RAB37, RAB39A, RAB3A, RAB3IL1, RAB3IP, RAB3IP-DT, RAB40B, RAB40C, RAB5A, RAB5B, RAB5C, RAB5IF, RAB6A, RAB7A, RAB8A, RAB8B, RAB9A, RABEP1, RABEP2, RABEPK, RABGAP1, RABGAP1L,
RABGAP1L-AS1, RABGAP1L-DT, RABGEF1, RABGGTA, RABGGTB, RABL2A, RABL2B, RABL3, RAC1, RACGAP1, RACK1, RAD1, RAD17, RAD18, RAD21, RAD21-AS1, RAD23A, RAD23B, RAD50, RAD51, RAD51-AS1, RAD51AP1, RAD51AP2, RAD51D, RAD52,
RAD54B, RAD54L, RAD9A, RAD9B, RADIL, RAE1, RAET1E-AS1, RAET1K, RAF1, RAG1, RAI1, RAI14, RALA, RALB, RALBP1, RALGAPA1, RALGAPA2, RALGAPB, RALGDS, RALGPS1, RALGPS2, RALY, RAMAC, RAN, RANBP1,
RANBP10, RANBP17, RANBP2, RANBP3, RANBP3-DT, RANBP6, RANBP9, RANGAP1, RAP1B, RAP1GAP, RAP1GDS1, RAP2A, RAP2B, RAP2C, RAP2C-AS1, RAPGEF1, RAPGEF3, RAPGEF5, RAPGEF6, RAPH1, RARA, RARB, RARG, RARS1, RARS2,
RASA2, RASA4, RASAL1, RASD1, RASD2, RASGEF1A, RASGEF1B, RASGEF1C, RASGRF2, RASGRP2, RASL10B, RASL11A, RASSF10, RASSF5, RASSF8, RASSF8-AS1, RAVER1, RAVER2, RB1, RB1-DT, RB1CC1, RBAK, RBAK-RBAKDN, RBBP4, RBBP5,
RBBP6, RBBP7, RBBP9, RBCK1, RBFOX2, RBFOX3, RBIS, RBKS, RBL1, RBM10, RBM12, RBM12B, RBM12B-DT, RBM14, RBM14-RBM4, RBM15, RBM15B, RBM17, RBM18, RBM19, RBM20, RBM22, RBM23, RBM25, RBM26,
RBM26-AS1, RBM27, RBM27-POU4F3, RBM28, RBM3, RBM33, RBM33-DT, RBM34, RBM39, RBM4, RBM42, RBM45, RBM48, RBM4B, RBM5, RBM6, RBM7, RBM8A, RBMS1, RBMS3, RBMX, RBMX2, RBMXL1, RBPJ, RBPJL,
RBPMS, RBSN, RBX1, RC3H1, RC3H1-DT, RC3H2, RCAN1, RCAN2, RCAN2-DT, RCBTB1, RCBTB2, RCC1, RCC1L, RCC2, RCCD1, RCE1, RCHY1, RCN1, RCOR1, RCOR3, RDH10, RDH11, RDH13, RDH14, RDH5,
RDM1, RDX, REC8, RECQL, RECQL4, RECQL5, REEP4, REEP5, REEP6, REL, REL-DT, RELA, RELB, RELL2, RELT, REPS1, RER1, RERE, RERG, RESF1, REST, RET, RETREG2, RETSAT, REV1,
REV3L, REX1BD, REXO1, REXO4, REXO5, RF02164, RFC2, RFC3, RFC4, RFC5, RFESD, RFFL, RFK, RFNG, RFPL2, RFT1, RFTN1, RFWD3, RFX1, RFX2, RFX3, RFX4, RFX5, RFX7, RFXANK,
RFXAP, RGL2, RGMA, RGMB, RGS14, RGS16, RGS2, RGS20, RGS4, RGS5, RGS9, RHBDD2, RHBDD3, RHCE, RHEB, RHEBL1, RHNO1, RHOA, RHOB, RHOBTB1, RHOBTB2-AS1, RHOBTB3, RHOC, RHOF, RHOG,
RHOQ, RHOT1, RHOT2, RHOV, RHPN1, RHPN1-AS1, RIBC1, RIBC2, RIC1, RIC8A, RIC8B, RICTOR, RIDA, RIF1, RIIAD1, RILP, RILPL1, RILPL2, RIMKLB, RIMOC1, RIMS1, RIMS3, RIN1, RIN3, RING1,
RINT1, RIOK1, RIOK2, RIOX1, RIOX2, RIPK1, RIPK2, RIPK4, RIPOR1, RIPOR2, RITA1, RLF, RLIG1, RLIM, RMC1, RMDN1, RMDN3, RMI1, RMI2, RMND1, RMND5A, RMND5B, RMP24, RMP64, RMRP,
RN7SK, RN7SKP114, RN7SKP175, RN7SKP92, RN7SL1, RN7SL181P, RN7SL2, RN7SL3, RN7SL521P, RN7SL525P, RN7SL653P, RN7SL704P, RN7SL736P, RN7SL784P, RN7SL832P, RNA5S17, RNA5SP146, RNA5SP155, RNA5SP21, RNA5SP283, RNA5SP358, RNA5SP379, RNA5SP432, RNA5SP528, RNA5SP60,
RNA5SP77, RNASE11, RNASE4, RNASEH1, RNASEH1-DT, RNASEH2A, RNASEH2C, RNASEK, RNASEK-C17orf49, RNASEL, RND1, RND2, RND3, RNF10, RNF103, RNF103-CHMP3, RNF111, RNF114, RNF115, RNF121, RNF123, RNF126, RNF13, RNF130, RNF139,
RNF139-DT, RNF14, RNF141, RNF144A, RNF144B, RNF145, RNF149, RNF157-AS1, RNF166, RNF167, RNF168, RNF169, RNF182, RNF185, RNF187, RNF19A, RNF19B, RNF2, RNF20, RNF207, RNF213-AS1, RNF214, RNF215, RNF216, RNF217,
RNF220, RNF227, RNF25, RNF31, RNF32, RNF32-DT, RNF38, RNF39, RNF40, RNF43, RNF44, RNF5, RNF6, RNF7, RNFT1, RNFT1-DT, RNFT2, RNGTT, RNH1, RNMT, RNPC3, RNPC3-DT, RNPEPL1, RNPS1, RNU1-1,
RNU1-2, RNU1-88P, RNU1-8P, RNU11, RNU12, RNU2-17P, RNU2-2, RNU2-37P, RNU2-63P, RNU4-1, RNU4-2, RNU4ATAC, RNU5A-1, RNU5A-8P, RNU5B-1, RNU5D-1, RNU5E-1, RNU5E-4P, RNU5E-6P, RNU5F-1, RNU6-1, RNU6-1236P, RNU6-1276P, RNU6-2, RNU6-554P,
RNU6-66P, RNU6-781P, RNU6-8, RNU6-883P, RNU6-92P, RNU6ATAC, RNU7-1, RNU7-140P, RNU7-160P, RNU7-27P, RNVU1-14, RNVU1-15, RNVU1-18, RNVU1-19, RNVU1-2, RNVU1-21, RNVU1-22, RNVU1-26, RNVU1-27, RNVU1-28, RNVU1-2A, RNVU1-3, RNVU1-31, RNVU1-34, RNVU1-4,
RNVU1-6, RNVU1-7, RNY1, RNY3, RNY4, RO60, ROBO1, ROBO3, ROCK2, ROGDI, ROM1, ROMO1, ROPN1L, ROR1, RORA, RORA-AS1, RP2, RP9, RP9P, RPA2, RPA3, RPAIN, RPAP1, RPAP2, RPAP3,
RPE, RPEL1, RPF1, RPF2, RPGR, RPGRIP1L, RPH3AL, RPIA, RPL10, RPL10A, RPL11, RPL12, RPL13, RPL13A, RPL14, RPL15, RPL17, RPL17-C18orf32, RPL18, RPL18A, RPL19, RPL21, RPL22, RPL22L1, RPL23,
RPL23A, RPL23AP7, RPL23AP79, RPL23AP8, RPL23AP82, RPL24, RPL26, RPL26L1, RPL26L1-AS1, RPL27, RPL27A, RPL28, RPL29, RPL3, RPL30, RPL31, RPL32, RPL32P3, RPL35, RPL35A, RPL36, RPL36A, RPL36A-HNRNPH2, RPL36AL, RPL37,
RPL37A, RPL37A-DT, RPL38, RPL39, RPL39L, RPL3L, RPL4, RPL41, RPL5, RPL6, RPL7, RPL7A, RPL7L1, RPL8, RPL9, RPLP0, RPLP1, RPLP2, RPN1, RPN2, RPP14, RPP21, RPP25L, RPP30, RPP38,
RPP38-DT, RPP40, RPPH1, RPRD1A, RPRD2, RPRM, RPS10, RPS10-NUDT3, RPS11, RPS12, RPS13, RPS14, RPS15, RPS15A, RPS16, RPS17, RPS18, RPS19, RPS19BP1, RPS2, RPS20, RPS20P28, RPS21, RPS21-DT, RPS23,
RPS24, RPS25, RPS26, RPS27, RPS27A, RPS27L, RPS28, RPS29, RPS2P28, RPS3, RPS3A, RPS4X, RPS5, RPS6, RPS6KA1, RPS6KA2, RPS6KA4, RPS6KA5, RPS6KB1, RPS6KB2, RPS7, RPS8, RPS8P1, RPS9, RPSA,
RPSAP31, RPTOR, RPUSD1, RPUSD2, RPUSD3, RPUSD4, RRAD, RRAGA, RRAGB, RRAGC, RRAGC-DT, RRAGD, RRAS, RRAS2, RRBP1, RREB1, RRM1, RRM2, RRM2B, RRN3, RRP12, RRP15, RRP1B, RRP7A, RRP7BP,
RRP8, RRP9, RRS1, RRS1-DT, RSAD1, RSBN1, RSF1, RSL1D1, RSL24D1, RSPH1, RSPH1-DT, RSPH14, RSPH3, RSPH4A, RSPRY1, RSRC1, RSRC2, RSRP1, RSU1, RTBDN-AS1, RTEL1, RTEL1-TNFRSF6B, RTF2, RTKN2, RTL10,
RTL8A, RTL8B, RTL8C, RTN1, RTN2, RTN3, RTN4, RTN4IP1, RTN4RL2, RTRAF, RTTN, RUBCNL, RUFY1, RUFY2, RUMY2, RUNX1T1, RUNX2, RUNX3, RUSC1, RUSC1-AS1, RUSC2, RUSF1, RUSF1-DT, RUVBL1, RUVBL1-AS1,
RUVBL2, RWDD1, RWDD2A, RWDD3, RWDD3-DT, RWDD4, RXRA, RXRB, RXYLT1, RYK, RYR2, S100A1, S100A10, S100A11, S100A13, S100A2, S100A6, S100PBP, S1PR2, SAAL1, SAC3D1, SACK1A, SACK1D, SACK1F, SACM1L,
SAE1, SAFB, SAFB2, SALL1, SAMD10, SAMD11, SAMD15, SAMD3, SAMD4A, SAMD4B, SAMD5, SAMD8, SAMM50, SAMTOR, SAP30, SAP30-DT, SAP30BP, SAP30L, SAP30L-AS1, SAR1B, SARAF, SARNP, SARS2, SART1, SART3,
SASH1, SASS6, SAT1, SAT1-DT, SATB1, SATB2, SAV1, SAXO1, SAXO2, SAXO3, SAXO4, SAXO5, SAYSD1, SBNO1, SBNO1-AS1, SBNO2, SCAANT1, SCAF1, SCAF11, SCAF4, SCAF8, SCAI, SCAMP1, SCAMP1-AS1, SCAMP3,
SCAMP4, SCAMP5, SCAND1, SCAND3, SCAND3-AS1, SCAP, SCAPER, SCARNA13, SCARNA16, SCARNA2, SCD, SCD5, SCFD1, SCGB2A2, SCGB3A1, SCHIP1, SCLT1, SCLY, SCML1, SCML2, SCN3B, SCN4B, SCN8A, SCN9A, SCNN1B,
SCNN1G, SCO1, SCO2, SCOC, SCP2, SCPEP1, SCRIB, SCRN1, SCYL1, SCYL3, SDAD1P1, SDC1, SDC2, SDC3, SDC4, SDCBP, SDCBP2, SDCBP2-AS1, SDCCAG8, SDE2, SDF2, SDF2L1, SDF4, SDHA, SDHAF2,
SDHAF3, SDHAF4, SDHAP2, SDHAP3, SDHAP4, SDHB, SDK1, SDK2, SDR39U1, SEC11A, SEC11C, SEC13, SEC14L1, SEC14L2, SEC16A, SEC1P, SEC22B, SEC22C, SEC23A, SEC23B, SEC23IP, SEC24A, SEC24B, SEC24B-AS1, SEC24C,
SEC31A, SEC61A1, SEC61G, SEC61G-DT, SEC62, SECISBP2, SECISBP2L, SEL1L, SEL1L2, SELENOF, SELENOH, SELENOM, SELENOO, SELENOS, SELENOT, SELENOW, SEMA3B, SEMA3C, SEMA3D, SEMA4B, SEMA4C, SEMA4F, SEMA5B, SEMA6A, SEMA6A-AS2,
SEMA6D, SEMA7A, SENP1, SENP2, SENP3, SENP6, SENP7, SENP8, SEPHS1, SEPHS1P6, SEPTIN10, SEPTIN11, SEPTIN4, SEPTIN5, SEPTIN7, SEPTIN7-DT, SEPTIN7P13, SEPTIN7P2, SEPTIN7P6, SEPTIN7P9, SEPTIN9, SERBP1, SERF2, SERHL, SERINC5,
SERP1, SERPINB1, SERPINE1, SERPINE2, SERPINH1, SERPINI1, SERTAD1, SERTAD2, SERTAD3, SESN1, SESN2, SET, SETBP1, SETD1A, SETD1B, SETD3, SETD5, SETD6, SETD9, SETDB1, SETDB2, SETMAR, SETX, SEZ6, SF1,
SF3A1, SF3A2, SF3A3, SF3B1, SF3B2, SF3B3, SF3B5, SF3B6, SFI1, SFMBT1, SFMBT2, SFN, SFPQ, SFR1, SFSWAP, SFT2D2, SFT2D3, SFTA2, SFTPC, SFXN1, SFXN2, SFXN5, SGCE, SGF29, SGK1,
SGK3, SGMS1, SGMS2, SGO1, SGO2, SGPL1, SGPP1, SGSH, SGSM3, SGTA, SH2B1, SH2B2, SH2B3, SH2D3A, SH2D6, SH3BGR, SH3BGRL3, SH3BP1, SH3BP5L, SH3GL1, SH3GLB1, SH3GLB2, SH3KBP1, SH3PXD2A, SH3PXD2B,
SH3RF1, SH3RF2, SH3TC1, SH3YL1, SHANK1, SHARPIN, SHB, SHC1, SHC4, SHCBP1, SHF, SHFL, SHISA3, SHISA4, SHISA5, SHKBP1, SHLD1, SHLD2, SHLD3, SHMT2, SHOC2, SHOX2, SHPK, SHROOM3, SIAE
